normal growth on calcium
Schizosaccharomyces pombe, PomBase single-locus phenotype annotations

A phenotype in which vegetative cell population growth is normal (i.e. indistinguishable from wild type) in a medium containing calcium ions.

Identifier: FYPO:0001020
Synonyms: normal cell population growth in presence of calcium ions; normal cell population growth on calcium; normal cell population growth on calcium ion; normal growth on calcium ion; normal vegetative cell population growth on calcium ion
Parent terms: is a normal vegetative cell population growth

Genes whose perturbation gives this phenotype (22):
- cmk2 (MAPK-activated protein kinase Cmk2): cmk2delta (deletion, cell growth assay) PMID:11886858
- pmk1 (MAP kinase Pmk1): pmk1delta (deletion, cell growth assay) PMID:8943330
- cwh43 (glycosylceramide biosynthesis protein): cwh43-G753R (amino_acid_mutation, Not assayed or wild type, cell growth assay) PMID:31201205
- gga22 (adaptin): gga22delta (deletion, cell growth assay) PMID:34349749
- rst2 (DNA-binding transcription factor, glucose starvation sensing, Rst2): rst2delta (deletion, cell growth assay) PMID:38598031
- cgs1 (cAMP-dependent protein kinase regulatory subunit Cgs1): cgs1delta (deletion, cell growth assay) PMID:38598031
- ncs1 (calcium-binding protein): ncs1-G2A (amino_acid_mutation, Overexpression, cell growth assay) PMID:14722091
- pck2 (protein kinase C Pck2): pck2delta (deletion, cell growth assay) PMID:8943330
- trp663 (TRP-like ion channel protein): trp663delta (deletion, cell growth assay) PMID:34349749
- trm402 (tRNA (cytosine-5-)-methyltransferase): trm402delta (deletion, cell growth assay) PMID:30646830
- pmr1 (P-type calcium transport ATPase Pmr1): pmr1delta (deletion, cell growth assay) PMID:42742843; pmr1delta (deletion, cell growth assay) PMID:31201205
- emp46 (lectin family glycoprotein receptor): emp43delta (deletion, cell growth assay) PMID:41203586
- mug14 (adducin, involved in actin cytoskeleton organization): mug14delta (deletion, cell growth assay) PMID:34086083
- zfs1 (zinc finger protein): zfs1delta (deletion, cell growth assay) PMID:16273369
- rad25 (14-3-3 protein Rad25): rad25delta (deletion, cell growth assay) PMID:19584544
- plb1 (lysophospholipase 1): plb1delta (deletion, cell growth assay) PMID:36112198; plb1delta (deletion, cell growth assay) PMID:38598031
- tor1 (TORC2 serine/threonine protein kinase Tor1): tor1-T1972A (amino_acid_mutation, Not assayed or wild type, cell growth assay) PMID:24247430; tor1-T1972D (amino_acid_mutation, Not assayed or wild type, cell growth assay) PMID:24247430
- trk1 (plasma membrane potassium ion transmembrane transporter Trk1): trk1delta (deletion, cell growth assay) PMID:16164595
- pmc1 (P2 type calcium transporting P-type ATPase Pmc1): pmc1delta (deletion, cell growth assay) PMID:15470240
- gdt2 (GDT1-like protein): gdt2delta (deletion, cell growth assay) PMID:42742843
- cta3 (P-type calcium transport ATPase Cta3): cta3delta (deletion, cell growth assay) PMID:34349749
- gad8 (serine/threonine protein kinase (AGC family) Gad8): gad8-S546A (amino_acid_mutation, Not assayed or wild type, cell growth assay) PMID:24247430
